Organism: Mus musculus (genes given as human orthologs)
Source: Harmonizome dataset WikiPathways Pathways 2014
Set type: pathway

Genes (30):
DLAT, IDH2, SDHC, OGDH, PDK1, SUCLA2, PDP1, PDHA1, SUCLG2, IDH3B, SUCLG1, IDH3G, PDP2, PC, PDK4, SDHD, DLD, SDHA, PDK2, PDK3, SDHB, PDHB, IDH3A, FH, DLST,
MDH1, CS, MDH2, PDHX, ACO2

Gene set: TCA Cycle(Mus musculus)
Link: http://www.wikipathways.org/instance/WP434_r70013
